Organism: Homo sapiens
Source: DSigDB
Evidence: text mining of abstracts

Genes named with it (58):
- AATF (apoptosis antagonizing transcription factor): PMID 20127737, 21384354, 22022834, 21485278, 21485278
- ACE (angiotensin I converting enzyme): PMID 21323482, 22005499, 22865445, 21964876, 22813568, 22623220
- ACHE (acetylcholinesterase (Yt blood group)): PMID 24082330, 21384354, 20144593, 22022834, 23536497
- ACIN1 (apoptotic chromatin condensation inducer 1): PMID 21563187, 20162630, 20063359, 24875135, 19998374, 20852451
- ACKR5 (atypical chemokine receptor 5): PMID 20971036, 24654701, 24061126, 24191715, 22966985
- AKR1B1 (aldo-keto reductase family 1 member B): PMID 24010360, 20803580, 22433311, 23675955, 21212537, 21192000
- ALB (albumin): PMID 23731056, 20629858, 21562657, 22900639, 24134597, 24798378
- ATP8A2 (ATPase phospholipid transporting 8A2): PMID 22843243, 22020645, 23838793, 20675829, 24212572, 22249720
- BBS9 (Bardet-Biedl syndrome 9): PMID 20617675, 24497490, 22473525, 23097069, 23256389, 19997768
- BCL2 (BCL2 apoptosis regulator): PMID 21462927, 20734334, 21760824, 21731552, 22056335, 24555704
- CASP3 (caspase 3): PMID 20681570, 21462927, 20734334, 22648618, 21760824, 20392996
- CFB (complement factor B): PMID 23769311, 24831456, 21033053, 24904556, 23686271, 23834162
- CSH1 (chorionic somatomammotropin hormone 1): PMID 23805648, 22634836, 24202545, 23278351, 22360498, 24770478
- CSN2 (casein beta): PMID 20000314, 21961566, 21379398, 23076563, 21749682, 19899756
- CXCR1 (C-X-C motif chemokine receptor 1): PMID 23147831, 24189815, 22590264, 24992575, 24871917, 20143861
- CYLD (CYLD lysine 63 deubiquitinase): PMID 20575521, 21346297, 20949903, 20378122, 21946481, 24021613
- CYP2C8 (cytochrome P450 family 2 subfamily C member 8): PMID 20127315, 23534720, 22813907, 22813907, 22896727, 23311134
- DDR2 (discoidin domain receptor tyrosine kinase 2): PMID 23010035, 22417302, 19922527, 23590684, 23089953, 24158390
- DNER (delta/notch like EGF repeat containing): PMID 20483535, 22346586, 23860540, 22059928, 20960440, 22584602
- DSC2 (desmocollin 2): PMID 21734976, 23987320, 21697583, 22007527, 22834708, 24678512
- ECD (ecdysoneless cell cycle regulator): PMID 21558664, 22476257, 24679044, 20172528, 22752220, 21302463
- F3 (coagulation factor III, tissue factor): PMID 22799442, 21128680, 20852451, 21339951, 23044157, 22177827
- F8 (coagulation factor VIII): PMID 19737594, 20186729, 24279658, 22900709, 21953986
- F9 (coagulation factor IX): PMID 22666175, 24229392, 20347294, 21589935, 23337085, 21961566
- GCK (glucokinase): PMID 21873814, 21271042, 23760030, 20419341, 21873815, 22985413
- GPSM3 (G protein signaling modulator 3): PMID 23556727, 21126028, 22605550, 23611430, 19806377
- GPX1 (glutathione peroxidase 1): PMID 24835551, 22126017, 19328523, 23627108, 23926694, 20623749
- HBB (hemoglobin subunit beta): PMID 22422559, 20542745, 22555813, 24091723, 22177827, 24302797
- IGLL3P (immunoglobulin lambda like polypeptide 3, pseudogene): PMID 24679044, 24293692, 23240109, 20510607, 23493899
- INS (insulin): PMID 22835961, 23812407, 23774060, 24641923, 25063148, 20444635
- ISYNA1 (inositol-3-phosphate synthase 1): PMID 22735972, 20662836, 19896461, 24647033, 24499201, 22224493
- KRT6B (keratin 6B): PMID 24946276, 19740652, 24001849, 21336633, 20723988, 22755535
- KSR1 (kinase suppressor of ras 1): PMID 21304625, 24804931, 21086756, 24378352, 19902382
- LCN1 (lipocalin 1): PMID 22228594, 24428054, 21722823, 20480903, 20558344, 24526880
- LDHA (lactate dehydrogenase A): PMID 23446309, 21650032, 21493072, 22136326, 22136326, 23185781
- MPO (myeloperoxidase): PMID 20012821, 20415425, 20448377, 22277225, 20012822, 23519689
- MTOR (mechanistic target of rapamycin kinase): PMID 22416686, 24235867, 23317880, 24269180, 24079371, 23590684
- NDUFA5 (NADH:ubiquinone oxidoreductase subunit A5): PMID 22174123, 20957416, 21619727, 23838793, 24212572, 21384912
- NGF (nerve growth factor): PMID 23889761, 19969104, 22410290, 22382656, 21458246
- PALLD (palladin, cytoskeletal associated protein): PMID 20060669, 20970391, 22153286, 24907623, 20688331, 21704758
- PHETA1 (PH domain containing endocytic trafficking adaptor 1): PMID 23769311, 23985489, 21862958, 21744121, 24984141, 24460517
- PI3 (peptidase inhibitor 3): PMID 22468333, 23473509, 22473525, 23000930, 25050305, 21702477
- PLAT (plasminogen activator, tissue type): PMID 20415425, 22981962, 20574074, 20232358, 21561091
- PLXNA3 (plexin A3): PMID 23281180, 23201530, 20548931, 22244952, 24093808, 20411543
- PMP2 (peripheral myelin protein 2): PMID 24128921, 21905697, 20411194, 23838574, 21913646, 23590552
- PPT1 (palmitoyl-protein thioesterase 1): PMID 20105332, 19818345, 21233199, 21233199, 21233199
- PRSS3 (serine protease 3): PMID 24218878, 20092350, 23017874, 22868132, 24134597, 22312468
- PTGS1 (prostaglandin-endoperoxide synthase 1): PMID 20572671, 23411279, 24041457, 22484053, 22791150, 20939605
- SLC17A5 (solute carrier family 17 member 5): PMID 22136326, 23598921, 22761049, 21322952, 24704594
- SLC25A16 (solute carrier family 25 member 16): PMID 21120651, 20162630, 23319159, 19740631, 22715692, 23630184
- SLC7A1 (solute carrier family 7 member 1): PMID 21137239, 21845078, 24379740, 20441908, 19905843, 22126017
- TBX1 (T-box transcription factor 1): PMID 23987320, 21773852, 24842149, 24678512, 21401021, 23435285
- TNF (tumor necrosis factor): PMID 20519856, 22036979, 23087256, 20363114, 23692809, 23692809
- TP53 (tumor protein p53): PMID 22333583, 22179573, 21731552, 20392996, 24555704
- TRAPPC9 (trafficking protein particle complex subunit 9): PMID 23025617, 21783117, 24410405, 20851399, 22007527, 24034136
- TYR (tyrosinase): PMID 23266182, 22634836, 20045948, 22022834, 21394078, 23956669
- USO1 (USO1 vesicle transport factor): PMID 23383637, 22834708, 21401021, 24879903, 22546863, 20820093
- XDH (xanthine dehydrogenase): PMID 22900639, 20661003, 21656419, 21978195, 21394078, 21313883

Compound: acetone
